# synaptic vesicle membrane

Organism: Homo sapiens
Source: Gene Ontology annotations
Aspect: cellular component
Evidence codes: IBA biological aspect of ancestor; IDA direct assay; IEA electronic annotation; IEP expression pattern; IMP mutant phenotype; ISS sequence or structural similarity; NAS non-traceable author statement; TAS traceable author statement

The lipid bilayer surrounding a synaptic vesicle.

Genes annotated directly (21):
- CALM3 (calmodulin 3): colocalizes with, IEA
- CLCN3 (Cl-/H+ antiporter 3): is active in, IDA (part of glutamatergic synapse; part of brain) PMID:11182090; IDA (part of GABA-ergic synapse; part of brain) PMID:11182090; IDA (part of hippocampal formation) PMID:11182090; IEP (part of glutamatergic synapse; part of brain) PMID:11182090; 5 more
- DTNBP1 (dystrobrevin binding protein 1): is active in, IBA | located in, IDA PMID:16980328; ISS; IEA
- GABRA2 (gamma-aminobutyric acid type A receptor subunit alpha2): located in, IDA PMID:8391122
- KIF1B (kinesin family member 1B): is active in, ISS | located in, IEA
- RAB26 (RAB26, member RAS oncogene family): is active in, IDA (part of hippocampal formation) PMID:25643395; IEP (part of hippocampal formation) PMID:25643395; IMP (part of hippocampal formation) PMID:25643395
- RAB3B (RAB3B, member RAS oncogene family): is active in, IDA (part of dopaminergic synapse; part of striatum) PMID:20007772; IMP (part of dopaminergic synapse; part of striatum) PMID:20007772
- SLC17A6 (solute carrier family 17 member 6): is active in, IBA | located in, IDA PMID:11698620; TAS; IEA
- SLC17A7 (solute carrier family 17 member 7): is active in, IBA | located in, TAS; ISS; IEA
- SLC32A1 (solute carrier family 32 member 1): is active in, IBA; IEA | located in, TAS
- SLC35D3 (solute carrier family 35 member D3): is active in, IDA PMID:34269178 | located in, IEA
- SLC35F1 (solute carrier family 35 member F1): located in, IDA PMID:34269178; IEA
- SLC35G2 (solute carrier family 35 member G2): located in, IDA PMID:34269178; IEA
- SLC5A7 (solute carrier family 5 member 7): located in, IDA PMID:12969261; IEA
- SNAP25 (synaptosome associated protein 25): located in, NAS PMID:26635000
- STX1A (syntaxin 1A): located in, NAS PMID:26635000; IEA
- STX1B (syntaxin 1B): located in, NAS PMID:26635000
- SYP (synaptophysin): is active in, IBA | located in, NAS PMID:1975480; IEA
- SYT4 (synaptotagmin 4): located in, NAS PMID:26750488
- VAMP1 (vesicle associated membrane protein 1): located in, NAS PMID:26635000; TAS; IEA
- VAMP2 (vesicle associated membrane protein 2): located in, NAS PMID:26635000; TAS; ISS; IEA

Genes annotated directly: is active in, IBA (18):
ATP6V1G1, ATP6V1G3, BORCS5, DYSF, FER1L5, MCTP2, MYOF, PHAF1, RAB5A, SNCA, STX10, STX12, SYPL2, SYT13, SYT8, UNC13A, UNC13B, UNC13C

Genes annotated directly: located in, IEA (40):
- ABCC8 (ATP binding cassette subfamily C member 8)
- AMPH (amphiphysin)
- ATP6AP1 (ATPase H+ transporting accessory protein 1)
- ATP6AP2 (ATPase H+ transporting accessory protein 2)
- ATP6V0A1 (ATPase H+ transporting V0 subunit a1)
- ATP6V0C (ATPase H+ transporting V0 subunit c)
- ATP6V1B2 (ATPase H+ transporting V1 subunit B2)
- ATP6V1C1 (ATPase H+ transporting V1 subunit C1)
- ATP6V1E1 (ATPase H+ transporting V1 subunit E1)
- ATP6V1F (ATPase H+ transporting V1 subunit F)
- BCL2L1 (BCL2 like 1)
- BSN (bassoon presynaptic cytomatrix protein)
- CBARP (CACN subunit beta associated regulatory protein)
- DGKI (diacylglycerol kinase iota)
- DMD (dystrophin)
- DMXL2 (Dmx like 2)
- DNM1L (dynamin 1L)
- DOC2A (double C2 domain alpha)
- DRD2 (dopamine receptor D2)
- LAMP5 (lysosome associated membrane protein 5)
- LRRK2 (leucine rich repeat kinase 2)
- PRKN (parkin RBR E3 ubiquitin protein ligase)
- PRRT2 (proline rich transmembrane protein 2)
- RAB11B (RAB11B, member RAS oncogene family)
- RAB27B (RAB27B, member RAS oncogene family)
- RAB5B (RAB5B, member RAS oncogene family)
- RAB5C (RAB5C, member RAS oncogene family)
- SCAMP5 (secretory carrier membrane protein 5)
- SEPTIN8 (septin 8)
- SLC18A3 (solute carrier family 18 member A3)
- SLC30A3 (solute carrier family 30 member 3)
- SLC4A8 (solute carrier family 4 member 8)
- SLC9B2 (solute carrier family 9 member B2)
- SNAPIN (SNAP associated protein)
- SYNGR1 (synaptogyrin 1)
- SYNGR3 (synaptogyrin 3)
- SYT6 (synaptotagmin 6)
- SYT7 (synaptotagmin 7)
- TPRG1L (tumor protein p63 regulated 1 like)
- ZNRF1 (zinc and ring finger 1)

Genes annotated directly: is active in, IBA | located in, IEA (7):
SLC18A1, SYN3, ATP6V1G2, SYT5, CLTA, SYNPR, SYN1

Genes annotated directly: is active in, IEA (18):
WFS1, DNAJC5, DLG2, ARPC2, ANP32E, PHF24, OPRD1, GPR151, CPLX3, OPRK1, ATP6V0A4, TAFA4, PRRT1, STX16, SLC6A9, RAB11A, RAC1, SLC6A2

Genes annotated directly: is active in, IEA | located in, IEA (7):
ATP6V0E2, SCAMP1, SLC17A5, SLC6A17, SVOP, SYT12, SYT9

Genes annotated directly: is active in, IBA; IEA (5):
CLTB RAB3A STX6 SYNDIG1 SYPL1

Genes annotated directly: located in, ISS; IEA (6):
- ATP2B1 (ATPase plasma membrane Ca2+ transporting 1)
- ICA1 (islet cell autoantigen 1)
- PTPRN2 (protein tyrosine phosphatase receptor type N2)
- PTPRS (protein tyrosine phosphatase receptor type S)
- RPH3A (rabphilin 3A)
- SYNGR2 (synaptogyrin 2)

Genes annotated directly: is active in, IBA | located in, TAS; IEA (6):
- SYT1 (synaptotagmin 1)
- SV2C (synaptic vesicle glycoprotein 2C)
- SV2A (synaptic vesicle glycoprotein 2A)
- SV2B (synaptic vesicle glycoprotein 2B)
- SYT2 (synaptotagmin 2)
- SLC17A8 (solute carrier family 17 member 8)

Genes annotated directly: is active in, IBA | located in, ISS; IEA (7):
MCTP1 OTOF SEMA4C SLC18A2 SLC18B1 SYN2 TMEM163

Complexes and other annotated entities (4):
- SNARE complex STX1B-SNAP25-VAMP2: located in, NAS PMID:26635000
- SNARE complex STX1B-SNAP25-VAMP1: located in, NAS PMID:26635000
- SNARE complex STX1A-SNAP25-VAMP2: located in, NAS PMID:26635000
- SNARE complex STX1A-SNAP25-VAMP1: located in, NAS PMID:26635000

Further genes annotated to more specific terms (6):
ATM, ATP6V1B1, ATP6V1D, ATP6V1H, BIN1, BTBD8

Identifier: GO:0030672
Parent terms: is a exocytic vesicle membrane; part of synaptic vesicle
Child terms with annotated genes: extrinsic component of synaptic vesicle membrane (13)
